Organism: Danio rerio
Source: Alliance of Genome Resources disease annotations
Evidence codes: IEA electronic annotation

Associated genes (2):
- hoxd13a (homeobox D13a): implicated via orthology, IEA based on HOXD13 (Hsa)
- slc26a2 (solute carrier family 26 member 2): implicated via orthology, IEA based on SLC26A2 (Hsa)

Further genes annotated to more specific terms (18):
- cdk7 (cyclin dependent kinase 7)
- gdf5 (growth differentiation factor 5)
- hdac6 (histone deacetylase 6)
- runx2a (RUNX family transcription factor 2a)
- pthlhb (parathyroid hormone-like hormone b)
- ror2 (receptor tyrosine kinase-like orphan receptor 2)
- bmpr1bb (bone morphogenetic protein receptor type 1Bb)
- nog3 (noggin 3)
- pthlha (parathyroid hormone-like hormone a)
- bmp2a (bone morphogenetic protein 2a)
- runx2b (RUNX family transcription factor 2b)
- nog1 (noggin 1)
- chsy1 (chondroitin sulfate synthase 1)
- bmp2b (bone morphogenetic protein 2b)
- bmpr1ba (bone morphogenetic protein receptor type 1Ba)
- pde3a (phosphodiesterase 3A, cGMP-inhibited)
- ihhb (Indian hedgehog signaling molecule b)
- ihha (Indian hedgehog signaling molecule a)

Disease: brachydactyly
A dysostosis characterized by short fingers and toes.
Identifier: DOID:0050581
Synonyms: brachydactylia; brachydactylias; brachydactylism
Parent terms: is a dysostosis; is a Congenital Limb Deformities
Child terms with annotated genes: acrocapitofemoral dysplasia (2); brachydactyly-syndactyly syndrome (1); fibular hypoplasia and complex brachydactyly (1); temtamy preaxial brachydactyly syndrome (1); multiple synostoses syndrome 1 (3); brachydactyly type A1 (5); brachydactyly type A2 (6); brachydactyly type A4 (1); brachydactyly type B1 (1); brachydactyly type C (1); brachydactyly type D (1); brachydactyly type B2 (2); hypertension and brachydactyly syndrome (1); metaphyseal dysplasia-maxillary hypoplasia-brachydactyly syndrome (2); chondrodysplasia with platyspondyly, distinctive brachydactyly, hydrocephaly, and microphthalmia (1); Brachydactyly, Type E (3)
